Set: PMC7076804 F5
Species: Homo sapiens
Database: Enrichr library PFOCR Pathways 2023
Study: PMC7076804
Set type: genes read from a pathway figure of a published paper
Resource: https://pfocr.wikipathways.org/

Genes (9):
- IL6 (interleukin 6)
- IL1B (interleukin 1 beta)
- IL9 (interleukin 9)
- IL10 (interleukin 10)
- IL24 (interleukin 24)
- ATM (ATM serine/threonine kinase)
- IL13 (interleukin 13)
- MAK (male germ cell associated kinase)
- MMP3 (matrix metallopeptidase 3)
